Organism: Homo sapiens
Source: miEAA, miRTarBase mature

microRNAs (10):
hsa-miR-1245b-3p hsa-miR-1827 hsa-miR-3200-5p hsa-miR-3622a-3p hsa-miR-3622b-3p hsa-miR-4649-3p hsa-miR-4725-5p hsa-miR-5582-5p hsa-miR-6765-3p hsa-miR-7162-3p

microRNA set: C7
